Organism: Homo sapiens
Source: Harmonizome dataset GO Biological Process Annotations
Set type: biological process
Association: gene-biological process associations from curated gene annotations
Measurement: association by literature curation

Genes (13):
LRP6, SFRP2, ABL2, DAB2, ABL1, DACT1, GPC3, NKD1, NPHP3, ANKRD6, SFRP5, SFRP1, MLLT3

Set: regulation of wnt signaling pathway, planar cell polarity pathway
Any process that modulates the frequency, rate or extent of Wnt signaling pathway, planar cell polarity pathway. (Gene Ontology, GO_2000095)
Link: http://amigo.geneontology.org/amigo/term/GO:2000095
